GO term: axoneme
Species: Canis lupus familiaris
Database: Gene Ontology annotations
Description: The bundle of microtubules and associated proteins that forms the core of cilia (also called flagella) in eukaryotic cells and is responsible for their movements.
Identifier: GO:0005930
Synonyms: ciliary axoneme; cilium axoneme; flagellar axoneme; flagellum axoneme
Parent terms: is a cellular anatomical structure; part of cytoskeleton; part of ciliary plasm
Child terms with annotated genes: radial spoke (5); axonemal dynein complex (20); axonemal microtubule (43); axonemal basal plate (1); axonemal doublet microtubule (34); proximal portion of axoneme (1); distal portion of axoneme (1); outer dynein arm docking complex (1); axonemal central apparatus (5)
Aspect: cellular component
Evidence codes: IBA biological aspect of ancestor; IEA electronic annotation; ISS sequence or structural similarity

Genes annotated directly (10):
- CCDC39 (coiled-coil domain 39 molecular ruler complex subunit): located in, IEA; ISS | is active in, IBA
- CCDC66 (coiled-coil domain containing 66): located in, IEA; ISS
- CFAP119 (cilia and flagella associated protein 119): is active in, IEA
- CFAP161 (cilia and flagella associated protein 161): is active in, IEA
- CFAP44 (cilia and flagella associated protein 44): is active in, IBA
- DYDC2 (DPY30 domain containing 2): is active in, IBA
- DYNLT2B (dynein light chain Tctex-type 2B): colocalizes with, IEA
- PRKACA (protein kinase cAMP-activated catalytic subunit alpha): colocalizes with, IEA
- PRKAR1A (protein kinase cAMP-dependent type I regulatory subunit alpha): colocalizes with, IEA
- PTTG1 (PTTG1 regulator of sister chromatid separation, securin): is active in, IEA

Genes annotated directly: located in, IEA (87):
- A0A8I3NRS6
- A0A8I3RSS6
- AK8 (adenylate kinase 8)
- AMBRA1 (autophagy and beclin 1 regulator 1)
- ARL3 (ADP ribosylation factor like GTPase 3)
- ARL6 (ADP ribosylation factor like GTPase 6)
- ATG14 (autophagy related 14)
- ATG5 (autophagy related 5)
- BBOF1 (basal body orientation factor 1)
- BBS5 (Bardet-Biedl syndrome 5)
- BRWD1 (bromodomain and WD repeat domain containing 1)
- C1orf87
- CAMSAP3 (calmodulin regulated spectrin associated protein family member 3)
- CCDC146 (coiled-coil domain containing 146)
- CCDC181 (coiled-coil domain containing 181)
- CCDC40 (coiled-coil domain 40 molecular ruler complex subunit)
- CFAP107 (cilia and flagella associated protein 107)
- CFAP206 (cilia and flagella associated protein 206)
- CFAP210 (cilia and flagella associated protein 210)
- CFAP251 (cilia and flagella associated protein 251)
- CFAP300 (cilia and flagella associated protein 300)
- CFAP45 (cilia and flagella associated protein 45)
- CFAP52 (cilia and flagella associated protein 52)
- CFAP53 (cilia and flagella associated protein 53)
- CFAP61 (cilia and flagella associated protein 61)
- CFAP68 (cilia and flagella associated protein 68)
- CFAP77 (cilia and flagella associated protein 77)
- CFAP90 (cilia and flagella associated protein 90)
- CFAP91 (cilia and flagella associated protein 91)
- CYB5D1 (cytochrome b5 domain containing 1)
- DCX (doublecortin)
- DNAH1 (dynein axonemal heavy chain 1)
- DNAH12 (dynein axonemal heavy chain 12)
- DNAH14 (dynein axonemal heavy chain 14)
- DNAH3 (dynein axonemal heavy chain 3)
- DNAH5 (dynein axonemal heavy chain 5)
- DNAH6 (dynein axonemal heavy chain 6)
- DNAH7 (dynein axonemal heavy chain 7)
- DNAH8 (dynein axonemal heavy chain 8)
- DNAI1 (dynein axonemal intermediate chain 1)
- DNAI2 (dynein axonemal intermediate chain 2)
- DNAI4 (dynein axonemal intermediate chain 4)
- DNAI7 (dynein axonemal intermediate chain 7)
- DNAJB13 (DnaJ heat shock protein family (Hsp40) member B13)
- DNAL1 (dynein axonemal light chain 1)
- DNAL4 (dynein axonemal light chain 4)
- DNALI1 (dynein axonemal light intermediate chain 1)
- DRC3 (dynein regulatory complex subunit 3)
- DYNC2I2 (dynein 2 intermediate chain 2)
- DYNLT4 (dynein light chain Tctex-type 4)
- EFCAB6 (EF-hand calcium binding domain 6)
- EFHC1 (EF-hand domain containing 1)
- ENKD1 (enkurin domain containing 1)
- ENKUR (enkurin, TRPC channel interacting protein)
- GABARAP (GABA type A receptor-associated protein)
- IFT80 (intraflagellar transport 80)
- KIF19 (kinesin family member 19)
- LCA5L (lebercilin LCA5 like)
- LOC608989 (radial spoke head 10 homolog B)
- MAK (male germ cell associated kinase)
- MARK4 (microtubule affinity regulating kinase 4)
- MNS1 (meiosis specific nuclear structural 1)
- NEK8 (NIMA related kinase 8)
- NPHP1 (nephrocystin 1)
- NUBP2 (NUBP iron-sulfur cluster assembly factor 2, cytosolic)
- ODAD3 (outer dynein arm docking complex subunit 3)
- ODAD4 (outer dynein arm docking complex subunit 4)
- PIERCE1 (piercer of microtubule wall 1)
- PIERCE2 (piercer of microtubule wall 2)
- PIK3R4 (phosphoinositide-3-kinase regulatory subunit 4)
- RPGR (retinitis pigmentosa GTPase regulator)
- RPGRIP1 (RPGR interacting protein 1)
- RPGRIP1L (RPGRIP1 like)
- SEPTIN7 (septin 7)
- SPACA9 (sperm acrosome associated 9)
- SPAG16 (sperm associated antigen 16)
- SSNA1 (SS nuclear autoantigen 1)
- TCHP (trichoplein keratin filament binding)
- TEKT1 (tektin 1)
- TEKT3 (tektin 3)
- TEKT4 (tektin 4)
- TEKT5 (tektin 5)
- TOGARAM1 (TOG array regulator of axonemal microtubules 1)
- TTC21B (tetratricopeptide repeat domain 21B)
- TUBB4A (tubulin beta 4A class IVa)
- WDPCP (WD repeat containing planar cell polarity effector)
- WDR11 (WD repeat domain 11)

Genes annotated directly: is active in, IBA | located in, IEA (37):
BBS1, BBS7, CCDC63, CCSAP, CFAP184, CFAP263, CFAP36, CFAP43, DCDC2, DNAAF1, DNAH11, DNAH17, DNAH2, DNAH9, DRC1, DRC2, DYNC2LI1, HYDIN, IFT140, IFT172, IFT54, INPP5E, KIFAP3, LCA5, NME8,
ODAD1, RP1, RP1L1, RSPH4A, RSPH9, SPAG6, SPATA4, SPATA7, SPEF1, TTLL3, TTLL8, WDR35

Genes annotated directly: part of, IEA (4):
IFT57, ARL13B, GLI3, GLI2

Further genes annotated to more specific terms (38):
- PACRG (parkin coregulated)
- CIMIP2C (ciliary microtubule inner protein 2C)
- TUBB4B (tubulin beta 4B class IVb)
- SPMIP8 (sperm microtubule inner protein 8)
- A0A8I3MC67
- DYNC1H1 (dynein cytoplasmic 1 heavy chain 1)
- EFHC2 (EF-hand domain containing 2)
- SPMIP11 (sperm microtubule inner protein 11)
- TEKTL1 (tektin like 1)
- SPMIP9 (sperm microtubule inner protein 9)
- RIBC1 (RIB43A domain with coiled-coils 1)
- DUSP21 (dual specificity phosphatase 21)
- SPAG8 (sperm associated antigen 8)
- A0A8I3MY17
- CFAP65 (cilia and flagella associated protein 65)
- CFAP20 (cilia and flagella associated protein 20)
- SPMIP10 (sperm microtubule inner protein 10)
- SAXO2 (stabilizer of axonemal microtubules 2)
- KIF9 (kinesin family member 9)
- SPMIP6 (sperm microtubule inner protein 6)
- TSSK6 (testis specific serine kinase 6)
- SAXO1 (stabilizer of axonemal microtubules 1)
- CIMIP2B (ciliary microtubule inner protein 2B)
- CCDC13 (coiled-coil domain containing 13)
- DNAAF19 (dynein axonemal assembly factor 19)
- RIBC2 (RIB43A domain with coiled-coils 2)
- CFAP276 (cilia and flagella associated protein 276)
- NME7 (NME/NM23 family member 7)
- A0A8I3MWS8
- CIMIP2A (ciliary microtubule inner protein 2A)
- TTC30A (tetratricopeptide repeat domain 30A)
- NME5 (NME/NM23 family member 5)
- CEP162 (centrosomal protein 162)
- CFAP95 (cilia and flagella associated protein 95)
- DNAI3 (dynein axonemal intermediate chain 3)
- TEKTIP1 (tektin bundle interacting protein 1)
- SPAG17 (sperm associated antigen 17)
- EFHB (EF-hand domain family member B)
